Gene list: Metabolic acidosis
Species: Homo sapiens
Database: Enrichr library DisGeNET
Set type: genes associated with a disease
Resource: https://www.disgenet.org

Genes (69):
ACADM, ADM, AGXT, ALDH6A1, ALDOB, AMT, AUH, BCS1L, CA5A, CLDN14, CPS1, CUL3, CYP27B1, DLD, DPYS, EHHADH, FBP1, FH, GALT, GCDH, GFM1, GK, GLYCTK, HLCS, HMGCL,
HPD, HSD17B10, IBA57, IVD, KYNU, LCT, MCCC2, MCEE, MLYCD, MMAA, MMAB, MMACHC, MRPS22, MTO1, MYO5B, NR3C2, OGDH, OTC, PCCA, PCCB, PDHX, PNPO, SCNN1A, SCNN1B, SCNN1G,
SLC25A19, SLC25A3, SLC26A4, SLC34A1, SLC37A4, SLC4A1, SLC52A1, SLC5A1, SLC6A14, SLC9A4, STX3, TANGO2, TUFM, UQCC2, UQCRB, UQCRC2, VIPAS39, VPS33B, WNK1
